syndromic microphthalmia 9
Rattus norvegicus, Rat Genome Database disease ontology annotations

A syndromic microphthalmia characterized by bilateral clinical anophthalmia, pulmonary hypoplasia or aplasia, cardiac malformations, and diaphragmatic defects that has material basis in homozygous or compound heterozygous mutation in the STRA6 gene on chromosome 15q24.1.

Identifier: DOID:0111807
Synonyms: anophthalmia/microphthalmia and pulmonary hypoplasia; anophthalmia-pulmonary hypoplasia syndrome; Anophthalmia with Pulmonary Hypoplasia; clinical anophthalmia mild facial dysmorphism lung heart and diaphragm malformations; clinical anophthalmia with mild facial dysmorphism and variable malformations of the lung, heart, and diaphragm; ISOLATED ANOPHTHALMIA-MICROPHTHALMIA SYNDROME
Parent terms: is a autosomal recessive disease; is a syndromic microphthalmia; is a lung disease; is a Anophthalmia
Evidence codes: ISO sequence orthology

Genes annotated directly (6):
- Sema3e (semaphorin 3E): ISO from ClinVar PMID:25741868
- Nr6a1 (nuclear receptor subfamily 6, group A, member 1): ISO from ClinVar PMID:25741868
- Stra6 (signaling receptor and transporter of retinol STRA6): ISO from OMIM; ISO from ClinVar PMID:16199547; ISO from CTD PMID:17503335; 1 more
- Bcor (BCL6 co-repressor): ISO from ClinVar
- Aldh1a3 (aldehyde dehydrogenase 1 family, member A3): ISO from ClinVar
- Wnt7b (Wnt family member 7B): ISO from ClinVar
